microRNA set: NONHSAG055260
Species: Homo sapiens
Database: miEAA, NPInter mature

microRNAs (1):
- hsa-miR-489-3p
